SULFANITRAN
Homo sapiens, Probes & Drugs

Targets (7):
- ALDH1A1 (aldehyde dehydrogenase 1 family member A1): biochemical pActivity 4.4
- CYP3A4 (cytochrome P450 family 3 subfamily A member 4): biochemical pActivity 4.5
- HPGD (15-hydroxyprostaglandin dehydrogenase): biochemical pActivity 4.65
- KDM4E (lysine demethylase 4E): biochemical pActivity 4.55
- KMT2A (lysine methyltransferase 2A): biochemical pActivity 4.55
- MEN1 (menin 1): biochemical pActivity 4.55
- RORC (RAR related orphan receptor C): biochemical pActivity 4.65
